# MP_ECTOPIC_NEURON

Organism: Mus musculus
Source: MSigDB 2026.2.Mm, Mammalian Phenotype Ontology

appearance of a neuron or group of neurons in a region where it is not normally found

Members (49):
- Abl1 (Abl proto-oncogene 1, non-receptor tyrosine kinase)
- Acp2 (acid phosphatase 2, lysosomal)
- Adgrg1 (adhesion G protein-coupled receptor G1)
- Akt3 (Akt serine/threonine kinase 3)
- Apc2 (APC regulator of WNT signaling pathway 2)
- Arfgef2 (ARF guanine nucleotide exchange factor 2)
- Astn1 (astrotactin 1)
- Atf2 (activating transcription factor 2)
- Atm (ataxia telangiectasia mutated)
- B4galt2 (UDP-Gal:betaGlcNAc beta 1,4- galactosyltransferase, polypeptide 2)
- B4gat1 (beta-1,4-glucuronyltransferase 1)
- Cdk5r1 (cyclin dependent kinase 5, regulatory subunit 1)
- Crppa (CDP-L-ribitol pyrophosphorylase A)
- Ctnna2 (catenin alpha 2)
- Cxcr4 (C-X-C motif chemokine receptor 4)
- Dab1 (disabled 1)
- Dcc (DCC netrin 1 receptor)
- Eml1 (echinoderm microtubule associated protein like 1)
- En1 (engrailed 1)
- Fkrp (fukutin related protein)
- Foxc1 (forkhead box C1)
- Fyn (Fyn proto-oncogene, Src family tyrosine kinase)
- Kcnj6 (potassium inwardly-rectifying channel, subfamily J, member 6)
- Kif14 (kinesin family member 14)
- Lyst (lysosomal trafficking regulator)
- Magoh (mago homolog, exon junction complex core component)
- Marcks (myristoylated alanine rich protein kinase C substrate)
- Mid1 (midline 1)
- Myh10 (myosin, heavy polypeptide 10, non-muscle)
- Ntn5 (netrin 5)
- Pafah1b1 (platelet-activating factor acetylhydrolase, isoform 1b, subunit 1)
- Pax6 (paired box 6)
- Pik3r4 (phosphoinositide-3-kinase regulatory subunit 4)
- Plxna2 (plexin A2)
- Plxnb2 (plexin B2)
- Pomk (protein-O-mannose kinase)
- Pou1f1 (POU domain, class 1, transcription factor 1)
- Rb1 (RB transcriptional corepressor 1)
- Reln (reelin)
- Rora (RAR-related orphan receptor alpha)
- Rpl27a (ribosomal protein L27A)
- Sema4c (sema domain, immunoglobulin domain (Ig), transmembrane domain (TM) and short cytoplasmic domain, (semaphorin) 4C)
- Strada (STE20-related kinase adaptor alpha)
- Sun1 (Sad1 and UNC84 domain containing 1)
- Tor1a (torsin family 1, member A (torsin A))
- Unc5c (unc-5 netrin receptor C)
- Wdfy3 (WD repeat and FYVE domain containing 3)
- Ywhaz (tyrosine 3-monooxygenase/tryptophan 5-monooxygenase activation protein, zeta polypeptide)
- Zfp423 (zinc finger protein 423)

Exact source: MP:0011723
